calfactant
Homo sapiens, Harmonizome dataset CTD Gene-Chemical Interactions

Link: http://ctdbase.org/detail.go?type=chem&acc=C117342
Set type: chemical
Association: gene-chemical associations by manual literature curation
Measurement: association by literature curation

Genes (46):
- ABRACL (ABRA C-terminal like)
- ADGRB1 (adhesion G protein-coupled receptor B1)
- ALDH1A3 (aldehyde dehydrogenase 1 family member A3)
- ARHGAP33 (Rho GTPase activating protein 33)
- CCL2 (C-C motif chemokine ligand 2)
- COL20A1 (collagen type XX alpha 1 chain)
- CORO1B (coronin 1B)
- CRTAP (cartilage associated protein)
- ENAH (ENAH actin regulator)
- EPPK1 (epiplakin 1)
- FSIP2 (fibrous sheath interacting protein 2)
- G3BP1 (G3BP stress granule assembly factor 1)
- GLIPR2 (GLI pathogenesis related 2)
- GSN (gelsolin)
- HARS1 (histidyl-tRNA synthetase 1)
- HSPA6 (heat shock protein family A (Hsp70) member 6)
- IBTK (inhibitor of Bruton tyrosine kinase)
- KHDRBS1 (KH RNA binding domain containing, signal transduction associated 1)
- LASP1 (LIM and SH3 protein 1)
- LONP1 (lon peptidase 1, mitochondrial)
- MAP3K4 (mitogen-activated protein kinase kinase kinase 4)
- MTSS1 (MTSS I-BAR domain containing 1)
- MYG1 (MYG1 exonuclease)
- MYH7B (myosin heavy chain 7B)
- OLA1 (Obg like ATPase 1)
- PICALM (phosphatidylinositol binding clathrin assembly protein)
- PLEKHG5 (pleckstrin homology and RhoGEF domain containing G5)
- PPP1CC (protein phosphatase 1 catalytic subunit gamma)
- RHOG (ras homolog family member G)
- RPL17 (ribosomal protein L17)
- RPL21 (ribosomal protein L21)
- RPL26L1 (ribosomal protein L26 like 1)
- RPS27 (ribosomal protein S27)
- RSU1 (Ras suppressor protein 1)
- SFTPA1 (surfactant protein A1)
- SFTPA2 (surfactant protein A2)
- SFXN1 (sideroflexin 1)
- SRI (sorcin)
- SRPRB (SRP receptor subunit beta)
- STK10 (serine/threonine kinase 10)
- SUMF2 (sulfatase modifying factor 2)
- TNF (tumor necrosis factor)
- UBA3 (ubiquitin like modifier activating enzyme 3)
- VARS1 (valyl-tRNA synthetase 1)
- WDFY3 (WD repeat and FYVE domain containing 3)
- YWHAQ (tyrosine 3-monooxygenase/tryptophan 5-monooxygenase activation protein theta)
